thiol S-methyltransferase activity
Rattus norvegicus, Gene Ontology annotations

Catalysis of the reaction: S-adenosyl-L-methionine + a thiol = S-adenosyl-L-homocysteine + a thioether.

Identifier: GO:0018708
Parent terms: is a S-methyltransferase activity; is a S-adenosylmethionine-dependent methyltransferase activity
Aspect: molecular function
Evidence codes: IBA biological aspect of ancestor; IEA electronic annotation; ISO sequence orthology; ISS sequence or structural similarity

Genes annotated directly (2):
- Tmt1a (thiol methyltransferase 1A): enables, ISO
- Tmt1b (thiol methyltransferase 1B): enables, IEA; ISS; IBA; ISO
